Organism: Homo sapiens
Source: Harmonizome dataset HMDB Metabolites of Enzymes
Set type: metabolite
Association: protein-metabolite associations by manual literature curation
Measurement: association by literature curation

Genes (108):
PNLIP, LPL, ARHGEF2, DAGLB, UNC13B, ARHGAP29, KSR2, PRKD2, KSR1, PRKCI, PLCH1, AKAP13, DGKD, CIT, DGKA, PNPLA3, LIPF, CEL, DGKH, SLC27A1, TRPC3, PLCB3, TRPC7, PNLIPRP2, ARHGAP45,
DGKG, PLCD4, ROCK2, CDS1, STAC3, DEF8, LIPC, GMIP, AWAT1, PRKCH, MYO9B, PITPNM1, CDC42BPB, PLCB1, CHPT1, PRKCZ, PCYT1A, PNLIPRP1, RASGRP1, PRKCA, PRKD1, DGAT1, DGAT2, ARHGEF28, DGKE,
PLEKHM3, DGKI, SGMS2, PLCB4, ARAF, PLPP3, RASSF1, VAV3, CDC42BPG, PRKCD, PLCB2, PLCD3, CDIPT, RAPGEF2, PNPLA4, RAF1, PLPP1, PLCG1, PRKD3, PRKCQ, LIPG, BRAF, DGKK, DGKB, RASGRP2,
DAGLA, PGS1, MOGAT1, DGAT2L6, PLCG2, GAL3ST1, PLCH2, MOGAT2, PLEKHM1, PRKCG, TRPC6, AGK, LIPE, UNC13A, PLCD1, RASGRP4, VAV2, CDS2, PRKCB, PNLIPRP3, MOGAT3, PNPLA2, UNC13C, SGMS1, PLCE1,
ROCK1, PLCZ1, CDC42BPA, AWAT2, DGKQ, PLPP2, PRKCE, TNS2

Gene list: DG(24:0/0:0/18:3n3)
Link: http://www.hmdb.ca/metabolites/HMDB56128
